Organism: Mus musculus
Source: Mouse Genome Informatics, Mammalian Phenotype annotations of single-gene genotypes

Genes whose perturbation gives this phenotype (8):
- Aire (autoimmune regulator): Aire<tm1Ptsn>/Aire<tm1Ptsn> PMID:21182094
- Ccr4 (C-C motif chemokine receptor 4): Ccr4<tm1Pwr>/Ccr4<tm1Pwr> PMID:12154006
- Clec4e (C-type lectin domain family 4, member e): Clec4e<tm1Tks>/Clec4e<tm1Tks> PMID:19171887
- Cxcr2 (C-X-C motif chemokine receptor 2): Cxcr2<tm1Mwm>/Cxcr2<tm1Mwm> PMID:11801688
- Fibcd1 (fibrinogen C domain containing 1): Fibcd1<tm1Spte>/Fibcd1<tm1Spte> PMID:34937773
- Il34 (interleukin 34): Il34<tm1b(EUCOMM)Wtsi>/Il34<tm1b(EUCOMM)Wtsi> PMID:22729249
- Lyst (lysosomal trafficking regulator): Lyst<bg-2J>/Lyst<bg-2J> PMID:3965401
- S100a9 (S100 calcium binding protein A9 (calgranulin B)): S100a9<tm1Nck>/S100a9<tm1Nck> PMID:24478092

Phenotype: decreased susceptibility to fungal infection
reduced likelihood that an organism will develop ill effects from infection by a yeast or mold, or from components of, or toxins produced by, these organisms
Identifier: MP:0005398
Synonyms: decreased susceptibility to mold infection; decreased susceptibility to yeast infection; increased resistance to fungal infection; increased resistance to mold infection; increased resistance to yeast infection; reduced susceptibility to fungal infection
Parent terms: is a decreased susceptibility to infection; is a abnormal susceptibility to fungal infection
